# Mediastinal Germ Cell Tumor

Organism: Homo sapiens
Source: DisGeNET, all sources
Class: Neoplastic Process

Score 0.1 to 0.3 (2):
PTEN, TP53

Score below 0.1, mostly text-mined (6):
IGHV1-12 AFP ATM CD68 LYZ REN

UMLS: C1334655
